Organism: Mus musculus
Source: MSigDB 2026.2.Mm, GO biological process

Members (61):
Ager, Azgp1, B2m, Cd1d1, Ceacam1, Ctsc, Ctsh, Cyrib, Ebag9, Emp2, Fadd, Gfus, Gzmb, Gzmm, H2-D1, H2-K1, H2-M1, H2-M10.1, H2-M11, H2-M2, H2-M3, H2-M9, H2-Q10, H2-Q6, H2-Q7,
H2-T23, H2-T24, H2-T3, H60b, H60c, Hprt1, Hspa8, Il12a, Il12b, Il23a, Il7r, Klrd1, Mr1, Muc4, Nckap1l, Nectin2, P2rx7, Pnp, Ppp3cb, Prf1, Ptprc, Pvr, Rab27a, Raet1d, Raet1e,
Ripk3, Serpinb9, Serpinb9b, Slc22a13, Snap23, Stx11, Stx7, Stxbp2, Tap2, Vamp8, Xcl1

Set: GOBP_T_CELL_MEDIATED_CYTOTOXICITY
T cell mediated cytotoxicity
Exact source: GO:0001913
